Dendritic lamellar body
Homo sapiens, Enrichr library Jensen COMPARTMENTS

Set type: proteins located in a subcellular compartment
Resource: http://compartments.jensenlab.org/

Genes (111):
61E3, ABCA7, ACHE, ADAMTS2, ADRA2C, AKR7A2, AKR7A3, AMBRA1, APOE, APP, ASPRV1, ATG10, ATG4C, ATP13A2, BCHE, BDNF, C9J9V8, C9orf72, CAMK2A, CARTPT, CBS, CDH3, CDR1, CHAT, CHI3L1,
CHMP2B, CHRFAM7A, CHRNA4, CHRNA7, CLIP1, CLIP2, CLSTN1, CLU, CNTNAP5, CSNK1D, DHDDS, DLEU1, DLEU2, DRD3, FABP3, GBA1, GIGYF2, GRN, HCRT, HOXA1, KLK6, KRT31, LCMT1, LOC728888, LRRK2,
MANBA, MAOA, MAPK1IP1L, MAPT, MCF2, NHS, NME8, NORAD, NPIPA1, NRGN, NUB1, PANK2, PARK7, PARP14, PDSS2, PER3, PIK3CD, PODN, PPME1, PRDX6, PRKAR2A, PRKN, PSEN1, PSEN2, RAB39B,
RAB5B, SELENOW, SEMA3C, SERPINI1, SGSH, SHF, SLC17A3, SLC18A2, SLC30A3, SLC6A3, SLC6A4, SMG1, SMUG1, SNCA, SNCAIP, SNCB, SNCG, SPG11, SYNC, SYP, TARDBP, TCOF1, TENT5A, TH, TOMM40,
TPH1, TTR, UBE2L3, UCHL3, ULK2, VSNL1, WNT10B, WNT2B, WNT8B, YWHAQ, ZRANB2
